# M.draa

Organism: Caenorhabditis elegans
Source: Alliance of Genome Resources curated wild-type expression

Post-embryonic cell of pedigree M.draa.

Genes expressed here (2):
- fozi-1 (Formin-homology and zinc finger domains protein 1): (Nematoda Life Stage, immunohistochemistry) PMID:17138663
- hlh-8 (Twist-related protein): (Nematoda Life Stage, in situ reporter) PMID:9716413; (Nematoda Life Stage, immunohistochemistry) PMID:9716413

Identifier: WBbt:0007171
Parent terms: is a post-embryonic cell; is a body wall muscle cell from M lineage; is a DMR muscle
